Set: Distomatosis
Species: Homo sapiens
Database: Enrichr library Rare Diseases GeneRIF Gene Lists
Set type: genes associated with a disease
Resource: https://www.ncbi.nlm.nih.gov/gene/about-generif

Genes (132):
- LGALS1 (galectin 1)
- TERT (telomerase reverse transcriptase)
- IL13RA2 (interleukin 13 receptor subunit alpha 2)
- MBL2 (mannose binding lectin 2)
- TLR2 (toll like receptor 2)
- MIR122 (microRNA 122)
- CXCL9 (C-X-C motif chemokine ligand 9)
- MMP9 (matrix metallopeptidase 9)
- APOE (apolipoprotein E)
- MIR670 (microRNA 670)
- PDCD1 (programmed cell death 1)
- SOCS3 (suppressor of cytokine signaling 3)
- SPP1 (secreted phosphoprotein 1)
- OSBPL7 (oxysterol binding protein like 7)
- FHIT (fragile histidine triad diadenosine triphosphatase)
- TNFSF18 (TNF superfamily member 18)
- IGF1 (insulin like growth factor 1)
- CCN2 (cellular communication network factor 2)
- NFKB1 (nuclear factor kappa B subunit 1)
- TACSTD2 (tumor associated calcium signal transducer 2)
- CYP2D6 (cytochrome P450 family 2 subfamily D member 6 (gene/pseudogene))
- SKI (SKI proto-oncogene)
- TFF2 (trefoil factor 2)
- MCM7 (minichromosome maintenance complex component 7)
- FCN2 (ficolin 2)
- FCER2 (Fc epsilon receptor II)
- APC (APC regulator of Wnt signaling pathway)
- CD200 (CD200 molecule)
- HLA-DQB1 (major histocompatibility complex, class II, DQ beta 1)
- DLGAP5 (DLG associated protein 5)
- OSBP2 (oxysterol binding protein 2)
- BCL2L1 (BCL2 like 1)
- NQO1 (NAD(P)H quinone dehydrogenase 1)
- IL6R (interleukin 6 receptor)
- HLA-DRB1 (major histocompatibility complex, class II, DR beta 1)
- MIR454 (microRNA 454)
- PPIA (peptidylprolyl isomerase A)
- IL10 (interleukin 10)
- CDKN2A (cyclin dependent kinase inhibitor 2A)
- CASP3 (caspase 3)
- MIR223 (microRNA 223)
- TNFRSF18 (TNF receptor superfamily member 18)
- POSTN (periostin)
- CETP (cholesteryl ester transfer protein)
- TXK (TXK tyrosine kinase)
- THPO (thrombopoietin)
- CTLA4 (cytotoxic T-lymphocyte associated protein 4)
- MTHFR (methylenetetrahydrofolate reductase)
- POU5F1 (POU class 5 homeobox 1)
- MIR96 (microRNA 96)
- TP53 (tumor protein p53)
- ERBB2 (erb-b2 receptor tyrosine kinase 2)
- CYP2E1 (cytochrome P450 family 2 subfamily E member 1)
- IL13 (interleukin 13)
- MIR141 (microRNA 141)
- PTGS2 (prostaglandin-endoperoxide synthase 2)
- IL1B (interleukin 1 beta)
- HIF1A (hypoxia inducible factor 1 subunit alpha)
- VEGFA (vascular endothelial growth factor A)
- NOS3 (nitric oxide synthase 3)
- CXCL8 (C-X-C motif chemokine ligand 8)
- HAVCR2 (hepatitis A virus cellular receptor 2)
- CXCL10 (C-X-C motif chemokine ligand 10)
- FASLG (Fas ligand)
- GSTM1 (glutathione S-transferase mu 1)
- TYMP (thymidine phosphorylase)
- FN1 (fibronectin 1)
- GSTT1 (glutathione S-transferase theta 1)
- SLC11A1 (solute carrier family 11 member 1)
- PRDM2 (PR/SET domain 2)
- PTPRA (protein tyrosine phosphatase receptor type A)
- MIR21 (microRNA 21)
- CDH1 (cadherin 1)
- IL23A (interleukin 23 subunit alpha)
- SERPINH1 (serpin family H member 1)
- TMSB10 (thymosin beta 10)
- IL9 (interleukin 9)
- UCA1 (urothelial cancer associated 1)
- LGALS3 (galectin 3)
- IL6 (interleukin 6)
- TLR4 (toll like receptor 4)
- TLR7 (toll like receptor 7)
- CCL2 (C-C motif chemokine ligand 2)
- TNF (tumor necrosis factor)
- APOC3 (apolipoprotein C3)
- PDCD4 (programmed cell death 4)
- MIR885 (microRNA 885)
- HLA-DQA1 (major histocompatibility complex, class II, DQ alpha 1)
- STAT6 (signal transducer and activator of transcription 6)
- TGFB1 (transforming growth factor beta 1)
- ST2 (suppression of tumorigenicity 2)
- MARCKS (myristoylated alanine rich protein kinase C substrate)
- TFF3 (trefoil factor 3)
- FAS (Fas cell surface death receptor)
- IL33 (interleukin 33)
- IL17A (interleukin 17A)
- SOCS5 (suppressor of cytokine signaling 5)
- MTA1 (metastasis associated 1)
- RARB (retinoic acid receptor beta)
- SOD2 (superoxide dismutase 2)
- KRT18 (keratin 18)
- CD200R1 (CD200 receptor 1)
- PDGFA (platelet derived growth factor subunit A)
- ARG1 (arginase 1)
- CD44 (CD44 molecule (IN blood group))
- MICA (MHC class I polypeptide-related sequence A)
- CYP2A6 (cytochrome P450 family 2 subfamily A member 6)
- PRDX6 (peroxiredoxin 6)
- BMP7 (bone morphogenetic protein 7)
- CDKN1A (cyclin dependent kinase inhibitor 1A)
- MSH2 (mutS homolog 2)
- IL5 (interleukin 5)
- MMP3 (matrix metallopeptidase 3)
- RUNX3 (RUNX family transcription factor 3)
- HYAL1 (hyaluronidase 1)
- PRKAR1A (protein kinase cAMP-dependent type I regulatory subunit alpha)
- IL23R (interleukin 23 receptor)
- ICAM1 (intercellular adhesion molecule 1)
- MFGE8 (milk fat globule EGF and factor V/VIII domain containing)
- MIR210 (microRNA 210)
- MLH1 (mutL homolog 1)
- IL4 (interleukin 4)
- CSF2 (colony stimulating factor 2)
- E2F1 (E2F transcription factor 1)
- TGFBR1 (transforming growth factor beta receptor 1)
- IFNG (interferon gamma)
- MAPKAP1 (MAPK associated protein 1)
- TFF1 (trefoil factor 1)
- CCR5 (C-C motif chemokine receptor 5)
- CDKN2B (cyclin dependent kinase inhibitor 2B)
- LTA (lymphotoxin alpha)
- MME (membrane metalloendopeptidase)
